# Human rhinovirus A22 1D

Organism: Homo sapiens
Source: Enrichr library Virus-Host PPI P-HIPSTer 2020
Set type: human proteins that interact, or are predicted to interact, with a virus or viral protein
Resource: http://phipster.org/

Genes (35):
- SRPK2 (SRSF protein kinase 2)
- HSPA5 (heat shock protein family A (Hsp70) member 5)
- VCAM1 (vascular cell adhesion molecule 1)
- ICAM1 (intercellular adhesion molecule 1)
- YWHAZ (tyrosine 3-monooxygenase/tryptophan 5-monooxygenase activation protein zeta)
- APP (amyloid beta precursor protein)
- FN1 (fibronectin 1)
- YWHAG (tyrosine 3-monooxygenase/tryptophan 5-monooxygenase activation protein gamma)
- CUL3 (cullin 3)
- CDK2 (cyclin dependent kinase 2)
- ATM (ATM serine/threonine kinase)
- CSNK2A1 (casein kinase 2 alpha 1)
- PFAS (phosphoribosylformylglycinamidine synthase)
- CUL1 (cullin 1)
- NPM1 (nucleophosmin 1)
- PLCG1 (phospholipase C gamma 1)
- GSK3B (glycogen synthase kinase 3 beta)
- YWHAB (tyrosine 3-monooxygenase/tryptophan 5-monooxygenase activation protein beta)
- SRC (SRC proto-oncogene, non-receptor tyrosine kinase)
- EZR (ezrin)
- YWHAH (tyrosine 3-monooxygenase/tryptophan 5-monooxygenase activation protein eta)
- SUMO2 (small ubiquitin like modifier 2)
- CD8A (CD8 subunit alpha)
- STAT3 (signal transducer and activator of transcription 3)
- YWHAQ (tyrosine 3-monooxygenase/tryptophan 5-monooxygenase activation protein theta)
- TRIB3 (tribbles pseudokinase 3)
- BAG3 (BAG cochaperone 3)
- CD55 (CD55 molecule (Cromer blood group))
- VARS1 (valyl-tRNA synthetase 1)
- STAT1 (signal transducer and activator of transcription 1)
- YWHAE (tyrosine 3-monooxygenase/tryptophan 5-monooxygenase activation protein epsilon)
- EP300 (EP300 lysine acetyltransferase)
- GRB2 (growth factor receptor bound protein 2)
- BRCA1 (BRCA1 DNA repair associated)
- SFN (stratifin)
